SIK1 (salt inducible kinase 1)
Homo sapiens, KEA3, prePPI library

Content: binding partners predicted by PrePPI

Interacting proteins (457):
ABL1, ABL2, ABTB2, ACAP1, ACVR1B, ACVR1C, ACVR2B, AKT1, AKT2, AKT3, ALK, AMHR2, ANKRD24, ANKRD37, ANKRD65, AP2A1, APC, APP, ARAF, ARHGAP23, ASB1, ATM, AURKA, BARD1, BCL2,
BCL6, BCORL1, BHLHE40, BLK, BMP7, BMPR2, BRCA1, BRD4, BRSK1, BTRC, BUB1, BUB1B, CABLES2, CAMK1, CAMK1D, CAMK2A, CAMK2B, CAMK2D, CAMK2G, CAMK4, CAMKK1, CAMKK2, CAMKV, CASK, CASP3,
CBX4, CCNA1, CCNA2, CCNB1, CCND1, CCND2, CCND3, CCNE1, CCNF, CCNG1, CCNK, CCNY, CD247, CD2AP, CDC42BPG, CDK1, CDK10, CDK11A, CDK11B, CDK13, CDK14, CDK15, CDK18, CDK2, CDK20,
CDK4, CDK5, CDK5R1, CDK6, CDK7, CDK9, CDKN1A, CDKN2A, CDKN2B, CDKN2C, CEBPA, CGREF1, CHEK1, CHEK2, CHUK, CIT, CLK2, CLK3, CLK4, CREBBP, CRK, CRTC2, CSK, CSNK1A1, CSNK1E,
CSNK1G2, CSNK2A1, CSNK2A2, CSRNP1, CTNNB1, CUL1, CUL3, CUL4A, DAPK1, DAPK2, DAPK3, DCLK2, DCLK3, DDR1, DDR2, DGKZ, DLG1, DMPK, DSTYK, DUSP10, DYRK1A, DYRK1B, EGFR, EHMT1, ELAVL1,
EP300, EPHA10, EPHA2, EPHB4, ERBB2, ERBB3, ERN1, ERN2, ESPN, ESR1, EZR, FES, FGFR2, FGFR4, FLT4, FN1, FOS, FOSB, FRK, FYN, GADD45B, GLIS3, GNA11, GNAS, GRB2,
GRK1, GRK2, GRK5, GRK6, GRK7, GSK3A, GSK3B, GUCY2F, HDAC2, HDAC4, HDAC5, HDAC7, HIPK2, HIPK4, HMGA1, HMX1, HNRNPA2B1, HRAS, HUNK, IBTK, IGF1R, IKBKB, IKBKE, ILK, INSR,
INSRR, IRAK1, IRS2, ITK, JAK1, JAK2, JAK3, JUN, JUNB, KALRN, KIT, KSR1, KSR2, L3MBTL1, LATS1, LATS2, LEF1, LIMK1, LIMK2, LMTK1, LRRK1, LTK, LYN, MACF1, MADD,
MAP2K1, MAP2K3, MAP2K5, MAP2K7, MAP3K1, MAP3K10, MAP3K11, MAP3K13, MAP3K14, MAP3K19, MAP3K2, MAP3K20, MAP3K21, MAP3K3, MAP3K4, MAP3K5, MAP3K6, MAP3K7, MAP3K8, MAP4K1, MAP4K2, MAP4K3, MAP4K5, MAPK1, MAPK11,
MAPK12, MAPK14, MAPK15, MAPK3, MAPK4, MAPK6, MAPK8, MAPK8IP1, MAPK8IP3, MAPKAPK2, MAPKAPK5, MAPRE1, MAPRE3, MARK2, MARK3, MARK4, MAST1, MAST2, MAST3, MAST4, MASTL, MATK, MDM2, MECP2, MIB2,
MINK1, MKNK2, MYC, MYLK2, MYO16, MYO3A, MYO3B, NCOR2, NEK10, NEK11, NEK2, NEK3, NEK4, NEK6, NEK8, NEK9, NFKB1, NFKB2, NFKBIA, NLK, NMNAT1, NOTCH1, NOTCH2, NOTCH3, NOTCH4,
NPAS4, NPM1, NPR1, NR4A1, NR4A2, NRBP1, NRK, NTRK1, NUAK2, OBSCN, OXSR1, PAK1, PAK2, PAK4, PDGFRB, PDPK1, PDX1, PER1, PHIP, PHKG1, PHKG2, PIM1, PIM2, PIM3, PKIA,
PKMYT1, PKN1, PKN3, PLK1, PLK2, PLK3, PLK5, PLS3, PML, PNCK, PPFIA3, PPP1R12C, PPP1R13B, PPP1R15A, PPP1R9B, PPP2R1A, PRAG1, PRKAA1, PRKAA2, PRKACA, PRKACB, PRKACG, PRKAR1B, PRKAR2A, PRKAR2B,
PRKCA, PRKCB, PRKCD, PRKCE, PRKCG, PRKCH, PRKCI, PRKCQ, PRKCZ, PRKD1, PRKD2, PRKG1, PRKG2, PRKX, PSKH1, PSMD4, PTK2, PTK2B, PTK6, PTK7, PTPN11, RARA, RASD1, RCC1, RELA,
RHOA, RHOB, RIPK1, RIPK2, RIPK3, ROCK1, ROCK2, ROR1, RPL3, RPS6, RPS6KA1, RPS6KA3, RPS6KA4, RPS6KA5, RPS6KA6, RPS6KB1, RPS6KB2, RPS6KL1, RUNX3, SBK2, SBNO2, SCYL2, SFN, SGK1, SGK2,
SGK3, SHC1, SIK2, SIK3, SIN3A, SIRT1, SLK, SMAD2, SMAD3, SMAD6, SMAD7, SMARCA2, SMARCA4, SNRK, SOCS1, SOCS3, SOX2, SPEG, SPTAN1, SQSTM1, SRC, SRPK1, SRPK2, STAT1, STAT3,
STAT5A, STAT5B, STK11, STK17A, STK17B, STK24, STK25, STK32A, STK32C, STK35, STK38, STK38L, STK4, STK40, SUPT5H, TAB2, TAOK2, TCF3, TEC, TESK1, TEX14, TFAP4, TGFB1, TGFBR1, TGFBR2,
TGIF1, TNK2, TP53, TRAF2, TRAF6, TRIB1, TRIB3, TRIM28, TRIO, TSSK6, TTBK1, TTBK2, TTK, UBD, UBTF, UHMK1, ULK1, ULK2, USP2, VAPA, VDR, VRK3, WNK2, WNK3, XPO1,
YWHAB, YWHAE, YWHAG, YWHAH, YWHAQ, YWHAZ, YY1
